TMPPE (Homo sapiens): relations recorded in curated interaction databases

TMPPE interacts with ADGRE5 (IntAct/BioGRID) [PMID 28514442, 33961781]; AGTRAP (IntAct/BioGRID) [PMID 32296183]; ASGR2 (IntAct/BioGRID) [PMID 26186194, 28514442, 32296183]; ASIC4 (IntAct/BioGRID) [PMID 28514442]; ATP1B3 (IntAct/BioGRID) [PMID 26186194, 28514442, 33961781]; BSCL2 (IntAct/BioGRID) [PMID 26186194, 28514442, 33961781]; C3AR1 (IntAct/BioGRID) [PMID 28514442, 33961781]; CD79A (IntAct/BioGRID) [PMID 32296183]; CHRNA3 (IntAct/BioGRID) [PMID 28514442, 33961781]; CHRNA4 (BioGRID) [PMID 33961781]; CHRND (IntAct/BioGRID) [PMID 28514442]; CLDND2 (IntAct/BioGRID) [PMID 32296183]; CLRN1 (IntAct/BioGRID) [PMID 32296183]; CNR2 (IntAct/BioGRID) [PMID 32296183]; CYB561 (IntAct/BioGRID) [PMID 32296183]; DKKL1 (IntAct/BioGRID) [PMID 28514442, 33961781]; ENTREP1 (IntAct/BioGRID) [PMID 26186194, 28514442, 33961781]; FIS1 (IntAct/BioGRID) [PMID 32296183]; FXYD6 (IntAct/BioGRID) [PMID 32296183]; GPR152 (IntAct/BioGRID) [PMID 32296183]; GPR17 (BioGRID) [PMID 33961781]; GRIA3 (IntAct/BioGRID) [PMID 28514442, 33961781]; HTR2C (IntAct/BioGRID) [PMID 28514442, 33961781]; HTR3C (IntAct/BioGRID) [PMID 26186194, 28514442, 33961781]; IDS (BioGRID) [PMID 26186194].
TMPPE interacts with IER3IP1 (IntAct/BioGRID) [PMID 32296183]; KCNJ6 (IntAct/BioGRID) [PMID 32296183]; KLRC1 (IntAct/BioGRID) [PMID 32296183]; LEMD1 (IntAct/BioGRID) [PMID 32296183]; LPAR1 (BioGRID) [PMID 26186194]; LYZL1 (IntAct/BioGRID) [PMID 28514442]; MS4A1 (IntAct/BioGRID) [PMID 32296183]; P2RY12 (IntAct/BioGRID) [PMID 26186194, 28514442, 33961781]; PLEKHA4 (BioGRID) [PMID 31091453]; PLLP (IntAct/BioGRID) [PMID 32296183]; PLPPR1 (IntAct/BioGRID) [PMID 32296183]; PNLIPRP1 (IntAct/BioGRID) [PMID 32296183]; POMK (BioGRID) [PMID 26186194]; PRKN (BioGRID) [PMID 35256949]; PTCHD3 (BioGRID) [PMID 33961781]; REEP4 (IntAct) [PMID 32296183]; REEP5 (IntAct/BioGRID) [PMID 28514442]; REEP6 (IntAct/BioGRID) [PMID 32296183]; RETREG3 (IntAct/BioGRID) [PMID 32296183]; RTP2 (IntAct/BioGRID) [PMID 32296183]; SCAP (BioGRID) [PMID 33961781]; SCN3B (IntAct/BioGRID) [PMID 32296183]; SCN4A (BioGRID) [PMID 33961781]; SFXN5 (IntAct/BioGRID) [PMID 32296183]; SLAMF6 (IntAct/BioGRID) [PMID 32296183].
TMPPE interacts with SLC22A9 (IntAct/BioGRID) [PMID 28514442, 33961781]; SLC38A1 (IntAct/BioGRID) [PMID 32296183]; SLC39A12 (IntAct/BioGRID) [PMID 28514442]; SLC39A8 (IntAct/BioGRID) [PMID 28514442]; SLC6A15 (IntAct/BioGRID) [PMID 28514442, 33961781]; SMAGP (IntAct/BioGRID) [PMID 32296183]; SSMEM1 (IntAct/BioGRID) [PMID 32296183]; STX3 (IntAct/BioGRID) [PMID 32296183]; STX8 (IntAct/BioGRID) [PMID 32296183]; TMEM169 (BioGRID) [PMID 33961781]; TMEM30A (IntAct/BioGRID) [PMID 26186194, 28514442]; TMEM60 (IntAct/BioGRID) [PMID 32296183]; TMIE (BioGRID) [PMID 32296183]; TMPRSS12 (IntAct/BioGRID) [PMID 28514442]; TNFSF18 (BioGRID) [PMID 33961781]; TRARG1 (BioGRID) [PMID 32296183]; UPK1A (IntAct/BioGRID) [PMID 28514442]; VAMP3 (IntAct/BioGRID) [PMID 32296183]; WNT8A (BioGRID) [PMID 33961781]; YIPF1 (IntAct/BioGRID) [PMID 32296183].